regulation of mitotic nuclear division (GO:0007088)
Caenorhabditis elegans, WormEnrichr library GO Biological Process GeneRIF

Set type: genes linked to the term through PubMed papers that mention both

Genes (53):
ubxn-3, fbf-2, fzr-1, wapl-1, mbk-2, cye-1, lin-35, swsn-2.2, mir-35, scc-3, uri-1, cdk-2, ubxn-2, ndc-80, pal-1, sep-1, tlk-1, top-2, fbf-1, air-2, ham-3, cul-2, sas-5, sys-1, bub-1,
mrg-1, glp-1, gld-1, dlc-1, nud-1, cdc-48.1, puf-8, lip-1, capg-1, nono-1, bir-1, tim-1, zyg-1, cdk-1, air-1, vrk-1, cdt-1, ufd-1, cyb-3, zen-4, plk-1, pam-1, mes-4, cdc-25.1, npp-3,
let-711, ani-1, npl-4.1
